GO term: negative regulation of high voltage-gated calcium channel activity
Species: Mus musculus
Database: Gene Ontology annotations
Description: Any process that stops, prevents or reduces the frequency, rate or extent of high voltage-gated calcium channel activity.
Identifier: GO:1901842
Synonyms: down regulation of high voltage gated calcium channel activity; down regulation of high voltage-dependent calcium channel activity; down regulation of high voltage-gated calcium channel activity; down-regulation of high voltage gated calcium channel activity; down-regulation of high voltage-dependent calcium channel activity; down-regulation of high voltage-gated calcium channel activity
Parent terms: is a negative regulation of voltage-gated calcium channel activity
Aspect: biological process
Evidence codes: IMP mutant phenotype; ISO sequence orthology; ISS sequence or structural similarity

Genes annotated directly (3):
- Dysf (dysferlin): acts upstream of or within, IMP PMID:24302765
- Calm1 (calmodulin 1): involved in, ISO
- Calm3 (calmodulin 3): involved in, ISS; ISO
